# Joubert Syndrome 26

Organism: Rattus norvegicus
Source: Alliance of Genome Resources disease annotations
Evidence codes: IEA electronic annotation

A Joubert syndrome characterized by global developmental delay and cerebellar hypoplasia that has material basis in homozygous mutation in the KIAA0556 gene on chromosome 16p12.

Associated genes (1):
- Katnip (katanin interacting protein): implicated via orthology, IEA based on KATNIP (Hsa), Katnip (Mmu)

Identifier: DOID:0110995
Synonyms: JBTS26; KATNIP & KIAA0556-RELATED DISORDERS; KATNIP-RELATED CONDITION; KIAA0556-RELATED DISORDERS
Parent terms: is a Joubert syndrome
